Set: TG(18:2(9Z,12Z)/20:3n6/20:2n6)
Species: Homo sapiens
Database: Harmonizome dataset HMDB Metabolites of Enzymes
Link: http://www.hmdb.ca/metabolites/HMDB52668
Set type: metabolite
Association: protein-metabolite associations by manual literature curation
Measurement: association by literature curation

Genes (34):
- APOA1 (apolipoprotein A1)
- APOA4 (apolipoprotein A4)
- APOA5 (apolipoprotein A5)
- APOB (apolipoprotein B)
- APOC3 (apolipoprotein C3)
- APOE (apolipoprotein E)
- CD36 (CD36 molecule (CD36 blood group))
- CEL (carboxyl ester lipase)
- CES1 (carboxylesterase 1)
- CETP (cholesteryl ester transfer protein)
- CPT1A (carnitine palmitoyltransferase 1A)
- CPT1B (carnitine palmitoyltransferase 1B)
- CPT2 (carnitine palmitoyltransferase 2)
- DGAT1 (diacylglycerol O-acyltransferase 1)
- DGAT2 (diacylglycerol O-acyltransferase 2)
- LIPA (lipase A, lysosomal acid type)
- LIPC (lipase C, hepatic type)
- LIPE (lipase E, hormone sensitive type)
- LIPF (lipase F, gastric type)
- LIPG (lipase G, endothelial type)
- LPL (lipoprotein lipase)
- MGLL (monoglyceride lipase)
- MOGAT1 (monoacylglycerol O-acyltransferase 1)
- MOGAT2 (monoacylglycerol O-acyltransferase 2)
- MOGAT3 (monoacylglycerol O-acyltransferase 3)
- MTTP (microsomal triglyceride transfer protein)
- P4HB (prolyl 4-hydroxylase subunit beta)
- PLB1 (phospholipase B1)
- PNLIP (pancreatic lipase)
- PNLIPRP1 (pancreatic lipase related protein 1)
- PNLIPRP2 (pancreatic lipase related protein 2 (gene/pseudogene))
- PNPLA3 (patatin like domain 3, 1-acylglycerol-3-phosphate O-acyltransferase)
- PNPLA4 (patatin like domain 4, phospholipase and triacylglycerol lipase)
- SLC27A1 (solute carrier family 27 member 1)
